nemaline myopathy 6
Mus musculus, Alliance of Genome Resources disease annotations

A nemaline myopathy characterized by autosomal dominant inheritance of childhood onset of slowly progressive proximal muscle weakness, exercise intolerance, and slow movements with stiff muscles that has material basis in heterozygous mutation in the KBTBD13 gene on chromosome 15q22.

Identifier: DOID:0110935
Synonyms: NEM6; nemaline myopathy 6, autosomal dominant
Parent terms: is a autosomal dominant disease; is a nemaline myopathy
Evidence codes: IEA electronic annotation; TAS traceable author statement

Associated genes (1):
- Kbtbd13 (kelch repeat and BTB (POZ) domain containing 13): implicated, TAS (Kbtbd13<em1Coeo>) PMID:31671076 | implicated via orthology, IEA based on KBTBD13 (Hsa)
